Pathway: mTOR signaling pathway
Species: Rattus norvegicus
Database: Rat Genome Database Pathway Ontology annotations
Description: The mTOR signaling pathway regulates cellular processes such as translation, ribosome biogenesis, cell growth and autophagy and is regulated by or responds to growth factors, energy metabolites and/or levels of nutrients.
Identifier: PW:0000180
Parent terms: is a pathway pertinent to DNA replication and repair, cell cycle, maintenance of genomic integrity, RNA and protein biosynthesis; part of energy homeostasis pathway
Evidence codes: IDA direct assay; IEA electronic annotation; IMP mutant phenotype; ISO sequence orthology

Genes annotated directly (45):
- Fnip1 (folliculin interacting protein 1): ISO PMID:27076075
- Rictor (RPTOR independent companion of MTOR, complex 2): IMP PMID:17110594; IEA from KEGG; ISO from PID; 3 more
- Prr5l (proline rich 5 like): ISO PMID:22500797
- Depdc5 (DEP domain containing 5, GATOR1 subcomplex subunit): ISO PMID:24698685
- Rheb (Ras homolog, mTORC1 binding): IDA PMID:16354680; IEA from KEGG; ISO from PID; 3 more
- Mtor (mechanistic target of rapamycin kinase): IDA PMID:17142137; IMP PMID:17110594; IMP PMID:17142137; 5 more
- Tsc2_v1: ISO PMID:16885148
- Nprl3 (NPR3-like, GATOR1 complex subunit): ISO PMID:24698685
- Tsc1 (TSC complex subunit 1): IEA from KEGG; ISO from PID; ISO PMID:16885148; 2 more
- Sesn2 (sestrin 2): ISO PMID:27076075
- Rps6kb2 (ribosomal protein S6 kinase B2): IMP PMID:11574531; IEA from KEGG; ISO PMID:16885148; 1 more
- Telo2 (telomere maintenance 2): ISO PMID:22500797
- Lpin1 (lipin 1): IMP PMID:11792863
- Tbc1d7 (TBC1 domain family, member 7): ISO PMID:26159692
- Fkbp1a (FKBP prolyl isomerase 1A): ISO PMID:22500797
- Rragc (Ras-related GTP binding C): ISO from PID; ISO PMID:19339977; ISO PMID:24698685
- Rps6kb1 (ribosomal protein S6 kinase B1): IMP PMID:11574531; IEA from KEGG; ISO from PID; 2 more
- Akt1s1 (AKT1 substrate 1): ISO from PID; ISO PMID:19339977; ISO PMID:22500797
- Fnip2 (folliculin interacting protein 2): ISO PMID:27076075
- Tsc2_v2: ISO PMID:16885148
- Lamtor3 (late endosomal/lysosomal adaptor, MAPK and MTOR activator 3): ISO PMID:24698685
- Rragb (Ras-related GTP binding B): ISO from PID; ISO PMID:19339977; ISO PMID:24698685
- Nprl2 (NPR2-like, GATOR1 complex subunit): ISO PMID:24698685
- Lamtor1 (late endosomal/lysosomal adaptor, MAPK and MTOR activator 1): ISO PMID:24698685
- Mlst8 (MTOR associated protein MLST8): IEA from KEGG; ISO from PID; ISO PMID:12718876; 2 more
- Tti1 (TELO2 interacting protein 1): ISO PMID:22500797
- Slc7a5 (solute carrier family 7 member 5): IMP PMID:25049270
- Wdr59 (WD repeat domain 59): ISO PMID:24698685
- Deptor (DEP domain containing MTOR-interacting protein): ISO from PID; ISO PMID:22500797
- Flcn (folliculin): ISO PMID:27076075
- Castor2 (cytosolic arginine sensor for mTORC1 subunit 2): ISO PMID:27015302
- Rragb_v1: ISO PMID:19339977
- Rragd (Ras-related GTP binding D): ISO from PID; ISO PMID:19339977; ISO PMID:24698685
- Rptor (regulatory associated protein of MTOR, complex 1): IMP PMID:17110594; IEA from KEGG; ISO from PID; 3 more
- Prr5 (proline rich 5): ISO from PID; ISO PMID:22500797
- Tsc2 (TSC complex subunit 2): IDA PMID:12869586; IEA from KEGG; ISO from PID; 3 more
- Castor1 (cytosolic arginine sensor for mTORC1 subunit 1): ISO PMID:27015302
- Rraga (Ras-related GTP binding A): ISO from PID; ISO PMID:19339977; ISO PMID:24698685
- Mios (meiosis regulator for oocyte development): ISO PMID:24698685
- Wdr24 (WD repeat domain 24): ISO PMID:24698685
- Lamtor5 (late endosomal/lysosomal adaptor, MAPK and MTOR activator 5): ISO PMID:24698685
- Eif4ebp1 (eukaryotic translation initiation factor 4E binding protein 1): IEA from KEGG; ISO from PID; ISO PMID:16885148; 1 more
- Mapkap1 (MAPK associated protein 1): ISO from PID; ISO PMID:19339977; ISO PMID:22500797
- Lamtor4 (late endosomal/lysosomal adaptor, MAPK and MTOR activator 4): ISO PMID:24698685
- Lamtor2 (late endosomal/lysosomal adaptor, MAPK and MTOR activator 2): ISO PMID:24698685

Genes annotated directly: IEA from KEGG (30):
- Vegfd (vascular endothelial growth factor D)
- Cab39l (calcium binding protein 39-like)
- Pik3cb (phosphatidylinositol-4,5-bisphosphate 3-kinase, catalytic subunit beta)
- Prkaa2 (protein kinase AMP-activated catalytic subunit alpha 2)
- Hif1a (hypoxia inducible factor 1 subunit alpha)
- Ins1 (insulin 1)
- Rps6 (ribosomal protein S6)
- Vegfb (vascular endothelial growth factor B)
- Ulk3 (unc-51 like kinase 3)
- Vegfc (vascular endothelial growth factor C)
- Cab39 (calcium binding protein 39)
- Pik3r5 (phosphoinositide-3-kinase, regulatory subunit 5)
- Vegfa (vascular endothelial growth factor A)
- Pik3ca (phosphatidylinositol-4,5-bisphosphate 3-kinase, catalytic subunit alpha)
- Rps6ka3 (ribosomal protein S6 kinase A3)
- Eif4e2 (eukaryotic translation initiation factor 4E family member 2)
- Rps6ka2 (ribosomal protein S6 kinase A2)
- Pgf (placental growth factor)
- Pik3cd (phosphatidylinositol-4,5-bisphosphate 3-kinase, catalytic subunit delta)
- Pik3r2 (phosphoinositide-3-kinase regulatory subunit 2)
- Stk11 (serine/threonine kinase 11)
- Strada (STE20 related adaptor alpha)
- Akt3 (AKT serine/threonine kinase 3)
- Akt2 (AKT serine/threonine kinase 2)
- Prkaa1 (protein kinase AMP-activated catalytic subunit alpha 1)
- Rps6ka6 (ribosomal protein S6 kinase A6)
- Igf1 (insulin-like growth factor 1)
- Pik3r3 (phosphoinositide-3-kinase regulatory subunit 3)
- Pik3r1 (phosphoinositide-3-kinase regulatory subunit 1)
- Ins2 (insulin 2)

Genes annotated directly: IEA from KEGG; ISO from PID (11):
Akt1 Braf Ddit4 Eif4b Eif4e Mapk1 Mapk3 Pdpk1 Rps6ka1 Ulk1 Ulk2

Genes annotated directly: ISO from PID (40):
- Eef2 (eukaryotic translation elongation factor 2)
- Yy1 (YY1 transcription factor)
- Ywhag (tyrosine 3-monooxygenase/tryptophan 5-monooxygenase activation protein, gamma)
- Pml (PML nuclear body scaffold)
- Rhoa (ras homolog family member A)
- Ppargc1a (PPARG coactivator 1 alpha)
- Poldip3 (DNA polymerase delta interacting protein 3)
- Clip1 (CAP-GLY domain containing linker protein 1)
- Pld1 (phospholipase D1)
- Hras (HRas proto-oncogene, GTPase)
- Rb1cc1 (RB1-inducible coiled-coil 1)
- Ywhah (tyrosine 3-monooxygenase/tryptophan 5-monooxygenase activation protein, eta)
- Pdcd4 (programmed cell death 4)
- Cdk2 (cyclin dependent kinase 2)
- Raf1 (Raf-1 proto-oncogene, serine/threonine kinase)
- Srebf1 (sterol regulatory element binding transcription factor 1)
- Ikbkb (inhibitor of nuclear factor kappa B kinase subunit beta)
- Ccne1 (cyclin E1)
- Pxn (paxillin)
- Cycs (cytochrome c, somatic)
- Irs1 (insulin receptor substrate 1)
- Eef2k (eukaryotic elongation factor-2 kinase)
- Rac1 (Rac family small GTPase 1)
- Map2k2 (mitogen activated protein kinase kinase 2)
- Atg13 (autophagy related 13)
- Map2k1 (mitogen activated protein kinase kinase 1)
- Sgk1 (serum/glucocorticoid regulated kinase 1)
- Sspo (SCO-spondin)
- Prkca (protein kinase C, alpha)
- Nras (NRAS proto-oncogene, GTPase)
- Sfn (stratifin)
- Pld2 (phospholipase D2)
- Ywhaz (tyrosine 3-monooxygenase/tryptophan 5-monooxygenase activation protein, zeta)
- Ywhab (tyrosine 3-monooxygenase/tryptophan 5-monooxygenase activation protein, beta)
- Ywhae (tyrosine 3-monooxygenase/tryptophan 5-monooxygenase activation protein, epsilon)
- Eif4a1 (eukaryotic translation initiation factor 4A1)
- Bnip3 (BCL2 interacting protein 3)
- Rrn3 (RNA polymerase I transcription factor RRN3)
- Ywhaq (tyrosine 3-monooxygenase/tryptophan 5-monooxygenase activation protein, theta)
- Fbxw11 (F-box and WD repeat domain containing 11)
